# N-acetylglucosamine-6-sulfatase activity

Organism: Caenorhabditis elegans
Source: Gene Ontology annotations
Aspect: molecular function
Evidence codes: IBA biological aspect of ancestor

Catalysis of the hydrolysis of the 6-sulfate group of the N-acetyl-D-glucosamine 6-sulfate units of heparan sulfate and keratan sulfate.

Genes annotated directly (1):
- sul-1 (Putative extracellular sulfatase Sulf-1 homolog): enables, IBA

Identifier: GO:0008449
Synonyms: N-acetylglucosamine-6-sulphatase activity
Parent terms: is a sulfuric ester hydrolase activity
